Compound: clemastine
Species: Rattus norvegicus
Database: DrugCentral

Targets (4):
- Htr1b (5-hydroxytryptamine receptor 1B): pKi 6.658; gpcr
- Pgrmc1 (progesterone receptor membrane component 1): pKi 6.349; membrane receptor
- Adra1b (adrenoceptor alpha 1B): pKi 7.387; gpcr
- Adra1a (adrenoceptor alpha 1A): pIC50 7.28; gpcr
